# negative regulation of regulatory ncRNA-mediated heterochromatin formation

Organism: Xenopus tropicalis
Source: Gene Ontology annotations
Aspect: biological process
Evidence codes: IBA biological aspect of ancestor

Any process that decreases the frequency, rate or extent of non-coding RNA-mediated heterochromatin formation.

Genes annotated directly (3):
- eri1 (exoribonuclease 1): involved in, IBA
- eri2 (ERI1 exoribonuclease family member 2): involved in, IBA
- eri3 (ERI1 exoribonuclease family member 3): involved in, IBA

Identifier: GO:0060906
Synonyms: negative regulation of ncRNA-mediated heterochromatin formation; negative regulation of RNAi-mediated heterochromatin assembly
Parent terms: is a regulation of regulatory ncRNA-mediated heterochromatin formation; is a negative regulation of heterochromatin formation; is a negative regulation of gene silencing by regulatory ncRNA
Regulates: negatively regulates regulatory ncRNA-mediated heterochromatin formation
